Curated Gene Ontology annotations of one organism
Evidence codes: ISS sequence or structural similarity

cell body (cellular component, GO:0044297)
- acta2 (Skeletal alpha-actin 2 protein): located in, ISS (part of mesenchymal stem cell)

cytoplasm (cellular component, GO:0005737)
- acta2: located in, ISS (part of mesenchymal stem cell)

cytoskeleton (cellular component, GO:0005856)
- actb1 (Cytoplasmic beta-actin 1): located in, ISS
- actb2 (Cytoplasmic beta-actin 2): located in, ISS

dense body (cellular component, GO:0097433)
- actb1: located in, ISS
- actb2: located in, ISS

filopodium (cellular component, GO:0030175)
- acta2: located in, ISS (part of mesenchymal stem cell)

focal adhesion (cellular component, GO:0005925)
- actb1: located in, ISS
- actb2: located in, ISS

lamellipodium (cellular component, GO:0030027)
- acta2: located in, ISS (part of mesenchymal stem cell)

plasma membrane (cellular component, GO:0005886)
- actb1: located in, ISS
- actb2: located in, ISS

mesenchyme migration (biological process, GO:0090131)
- acta2: involved in, ISS

positive regulation of gene expression (biological process, GO:0010628)
- acta2: involved in, ISS (has input UniProtKB:E1C3A6)

Organism: Cobitis choii
